# Human rhinovirus A34 1D

Organism: Homo sapiens
Source: Enrichr library Virus-Host PPI P-HIPSTer 2020
Set type: human proteins that interact, or are predicted to interact, with a virus or viral protein
Resource: http://phipster.org/

Genes (37):
- APP (amyloid beta precursor protein)
- ATM (ATM serine/threonine kinase)
- BAG3 (BAG cochaperone 3)
- BRCA1 (BRCA1 DNA repair associated)
- CD55 (CD55 molecule (Cromer blood group))
- CD8A (CD8 subunit alpha)
- CDK2 (cyclin dependent kinase 2)
- CSNK2A1 (casein kinase 2 alpha 1)
- CUL1 (cullin 1)
- DIAPH1 (diaphanous related formin 1)
- ELAVL1 (ELAV like RNA binding protein 1)
- EP300 (EP300 lysine acetyltransferase)
- FN1 (fibronectin 1)
- GRB2 (growth factor receptor bound protein 2)
- GSK3B (glycogen synthase kinase 3 beta)
- HSPA5 (heat shock protein family A (Hsp70) member 5)
- ICAM1 (intercellular adhesion molecule 1)
- NPM1 (nucleophosmin 1)
- PFAS (phosphoribosylformylglycinamidine synthase)
- SFN (stratifin)
- SQSTM1 (sequestosome 1)
- SRC (SRC proto-oncogene, non-receptor tyrosine kinase)
- SRPK2 (SRSF protein kinase 2)
- STAT1 (signal transducer and activator of transcription 1)
- STAT3 (signal transducer and activator of transcription 3)
- SUMO1 (small ubiquitin like modifier 1)
- SUMO2 (small ubiquitin like modifier 2)
- TRIB3 (tribbles pseudokinase 3)
- UBC (ubiquitin C)
- VARS1 (valyl-tRNA synthetase 1)
- VCAM1 (vascular cell adhesion molecule 1)
- YWHAB (tyrosine 3-monooxygenase/tryptophan 5-monooxygenase activation protein beta)
- YWHAE (tyrosine 3-monooxygenase/tryptophan 5-monooxygenase activation protein epsilon)
- YWHAG (tyrosine 3-monooxygenase/tryptophan 5-monooxygenase activation protein gamma)
- YWHAH (tyrosine 3-monooxygenase/tryptophan 5-monooxygenase activation protein eta)
- YWHAQ (tyrosine 3-monooxygenase/tryptophan 5-monooxygenase activation protein theta)
- YWHAZ (tyrosine 3-monooxygenase/tryptophan 5-monooxygenase activation protein zeta)
